ear development
Homo sapiens, Gene Ontology annotations

The process whose specific outcome is the progression of the ear over time, from its formation to the mature structure. The ear is the sense organ in vertebrates that is specialized for the detection of sound, and the maintenance of balance. Includes the outer ear and middle ear, which collect and transmit sound waves; and the inner ear, which contains the organs of balance and (except in fish) hearing. Also includes the pinna, the visible part of the outer ear, present in some mammals.

Identifier: GO:0043583
Synonyms: hearing organ development
Parent terms: is a sensory organ development
Child terms with annotated genes: ear morphogenesis (55); inner ear development (100)
Aspect: biological process
Evidence codes: IEA electronic annotation; IMP mutant phenotype; ISS sequence or structural similarity

Genes annotated directly (5):
- SHROOM2 (shroom family member 2): involved in, ISS
- ECE1 (endothelin converting enzyme 1): involved in, IMP PMID:9915973
- STRA6 (signaling receptor and transporter of retinol STRA6): involved in, IMP PMID:17273977
- HMX3 (H6 family homeobox 3): involved in, IEA
- GATA3 (GATA binding protein 3): involved in, IMP PMID:19248180; IMP PMID:19723756

Further genes annotated to more specific terms (107):
OSR2, TCAP, TPRN, CEP290, PLS1, PI4KB, GABRA5, USH2A, ANKRD24, TBX18, OTOL1, USH1C, ATP8B1, GABRB3, ATP8A2, TGFB2, GRXCR1, PHOX2B, ATP2B2, LHX3, NIPBL, PCDH15, NOG, CALB1, TSKU,
REST, ATG4B, SOBP, ADGRV1, STOX1, BLOC1S5, TBX3, SLC44A4, PDZD7, IFT88, OSR1, NEUROG1, SLC30A4, MCM2, PAX2, NEUROD1, OC90, ATP6V1B1, KCNK3, COL2A1, KCNQ1, SIX1, ROR1, TTC39C, TWIST1,
SLC26A5, SOX2, EDNRA, EYA1, EPHB2, GJB2, GATA2, TIFAB, EYA4, CLRN2, STRC, HOXA1, ADAM10, FGFR2, ZIC1, MYO3B, NECTIN3, TBX2, EPHA4, MYO6, GABRB2, GSC, MSX1, JAG2, OTOP1,
BLOC1S6, HPN, CHD7, SLC17A8, ESRRB, LRTOMT, NECTIN1, WHRN, TGFB1, MPV17, PAFAH1B1, MYO3A, PTPN11, PAX8, AP3D1, PROX1, SOD1, POU3F4, TMIE, JAG1, SLC25A27, TFAP2A, CCNA2, SPARC, SOX9,
SLC4A7, OTOGL, KCNK2, TBX1, BMP2, ZIC3, DCANP1
